# glomerular filtration

Organism: Homo sapiens
Source: Harmonizome dataset GO Biological Process Annotations 2023
Set type: biological process
Association: gene-biological process associations from curated gene annotations
Measurement: association by literature curation

The process in which plasma is filtered through the glomerular membrane which consists of capillary endothelial cells, the basement membrane, and epithelial cells. The glomerular filtrate is the same as plasma except it has no significant amount of protein. (Gene Ontology, GO_0003094)

Genes (14):
TBC1D8B, TMEM63C, NPHS2, IGHA1, IGHA2, KIRREL1, IGKV3-20, SULF1, SULF2, CD34, MYO1E, XPNPEP3, JCHAIN, MCAM

Link: http://amigo.geneontology.org/amigo/term/GO_0003094
